Gene group: Glyoxylate and hydroxypyruvate reductases (GRHPR)
Species: Drosophila melanogaster
Database: FlyBase gene groups
Identifier: FBgg0002086
Parent terms: subgroup of Ch-oh oxidoreductases, nad or nadp as acceptor (OXRNAD)

Members (4):
CG1236, CG31673, CG31674, CG9331
